oligosaccharide biosynthetic process
Rattus norvegicus, Gene Ontology annotations

The chemical reactions and pathways resulting in the formation of oligosaccharides, molecules with between two and (about) 20 monosaccharide residues connected by glycosidic linkages.

Identifier: GO:0009312
Synonyms: oligosaccharide anabolism; oligosaccharide biosynthesis; oligosaccharide formation; oligosaccharide synthesis
Parent terms: is a oligosaccharide metabolic process; is a carbohydrate biosynthetic process
Child terms with annotated genes: disaccharide biosynthetic process (2)
Aspect: biological process
Evidence codes: IBA biological aspect of ancestor; IEA electronic annotation; ISO sequence orthology; TAS traceable author statement

Genes annotated directly (7):
- B3galnt1 (beta-1,3-N-acetylgalactosaminyltransferase 1 (globoside blood group)): acts upstream of or within, ISO | involved in, IBA
- B3galt1 (Beta-1,3-galactosyltransferase 1): acts upstream of or within, ISO | involved in, IBA
- B3galt2 (Beta-1,3-galactosyltransferase 2): acts upstream of or within, ISO
- B4galt1 (beta-1,4-galactosyltransferase 1): acts upstream of or within, ISO | involved in, TAS PMID:12098497; ISO
- Mgat2 (alpha-1,6-mannosyl-glycoprotein 2-beta-N-acetylglucosaminyltransferase): involved in, IEA
- Mpdu1 (mannose-P-dolichol utilization defect 1): involved in, IBA; IEA; ISO
- St6galnac1 (ST6 N-acetylgalactosaminide alpha-2,6-sialyltransferase 1): acts upstream of or within, ISO | involved in, IBA

Genes annotated directly: involved in, ISO (8):
- Fut2 (fucosyltransferase 2)
- St6galnac6 (ST6 N-acetylgalactosaminide alpha-2,6-sialyltransferase 6)
- St6galnac5 (ST6 N-acetylgalactosaminide alpha-2,6-sialyltransferase 5)
- St3gal2 (ST3 beta-galactoside alpha-2,3-sialyltransferase 2)
- Fut1 (fucosyltransferase 1)
- St3gal4 (ST3 beta-galactoside alpha-2,3-sialyltransferase 4)
- Fut9 (fucosyltransferase 9)
- Abo (ABO, alpha 1-3-N-acetylgalactosaminyltransferase and alpha 1-3-galactosyltransferase)

Further genes annotated to more specific terms (1):
- Lalba (lactalbumin, alpha)
